ACTH resistance
Homo sapiens, Enrichr library Rare Diseases GeneRIF ARCHS4 Predictions

Set type: genes associated with a disease
Resource: https://www.ncbi.nlm.nih.gov/gene/about-generif

Genes (200):
ABHD17AP6, AC018755.16, AC079248.1, AC079753.4, ACACB, ACOT1, ACOT2, ACSF2, ADIPOQ, ADRM1, AGPAT2, AGRP, AKR7A2, ALDH16A1, ALDH1A2, ALDH3A2, AMDHD1, AOC3, AOX1, AQP7, ARHGAP36, ARL6IP4, AS3MT, ASB4, AURKAIP1,
AVPI1, AVPR1A, BBLN, BORCS8, BRAT1, BTBD19, C14orf180, C2CD2, C4B, C7, CCDC124, CD320, CDC45, CENPM, CHCHD2, CIDEC, CIMIP2B, CLPP, COMT, COX5BP6, CYC1, CYP11A1, CYP11B1, CYP17A1, CYP21A1P,
CYP21A2, CYP51A1, DCXR, DGAT2, DGCR6L, DHCR24, DHCR7, DNPH1, DPH7, DTYMK, EGFL7, EIF3G, ERI3, EXOC8, FABP4, FADS1, FAH, FAM117A, FAM27E3, FARSA, FBXL15, FDPS, FDX1, FDXR, FOXO4,
FREM2, GALC, GNRHR, GPAM, GPD1, GPX4, GRAMD1B, HACL2, HINT2, HMGB1P17, HSD17B1, HSD17B10, HSD3B2, INHA, ISOC2, KCNJ5, KCNK3, KDELR1, KXD1, LDLR, LETM1, LGALS12, LIPE, LONP1, LSM4,
LSM7, LYVE1, MAP3K15, MC2R, METTL26, MGARP, MGAT2, MIF, MLST8, MPST, MRAP, MRO, MRPL28, MRPL37, MRPL38, MRPL4, MRPS2, MRPS34, MTARC1, MTX1, MZT2A, MZT2B, NAA10, NCBP2AS2, NDUFAF3,
NDUFS7, NDUFS8, NDUFV1, NME4, NOSIP, NQO2, NR5A1, NRK, NSUN5, NUBP2, NUDT1, PC, PEG3, PKMYT1, PNPLA2, POLD2, POR, PPP1R35, PRPF31, PSMC3, RBFA, RBM42, RDH12, RNASEH2C, RP11-381O7.3,
RPS2, RRP7A, RUVBL2, SCAND1, SCAP, SCARB1, SCRN2, SIGLEC11, SIVA1, SLC16A9, SLC23A2, SLC25A1, SLC47A1, SLC75A1, SLC7A10, SMIM10L2A, SMYD5, SNAI3, SNCG, SNRPA, SNRPB, SOAT1, SPC24, SRM, ST3GAL4,
STAR, STOML2, STRA13, SULT2A1, TARM1, TEDC1, THRSP, TIMM13, TM7SF2, TMED1, TMEM147, TNXA, TPGS1, TRAPPC5, TRIM73, TRMT2A, UCP1, UROD, WDR18, YDJC, YIF1B, ZMAT5, ZNF227, ZNF275, ZNF672
